# myosin VI binding

Organism: Mus musculus
Source: Gene Ontology annotations
Aspect: molecular function
Evidence codes: IEA electronic annotation; ISO sequence orthology; ISS sequence or structural similarity

Binding to a class VI myosin. The myosin VI heavy chain has a single IQ motif in the neck and a tail region with a coiled coil domain followed by a unique globular domain, a unique insertion that enables myosin VI to move towards the pointed or minus end of actin filaments.

Genes annotated directly (2):
- Lmtk2 (lemur tyrosine kinase 2): enables, IEA; ISO
- Tom1 (target of myb1 trafficking protein): enables, ISS; IEA; ISO

Further genes annotated to more specific terms (1):
Iqgap3

Identifier: GO:0070853
Parent terms: is a myosin binding
Child terms with annotated genes: myosin VI light chain binding (1)
